# PMC10454149__F2

Organism: Homo sapiens
Source: Harmonizome dataset PFOCR Pathway Figure Associations 2024
Set type: pathway
Association: protein-pathway associations extracted from figures in published literature
Measurement: association by literature curation

MiRNA-146a—A Key Player in Immunity and Diseases (Pathway Figure Optical Character Recognition, )

Genes (26):
- ATM (ATM serine/threonine kinase)
- BCR (BCR activator of RhoGEF and GTPase)
- BLNK (B cell linker)
- BTK (Bruton tyrosine kinase)
- CD14 (CD14 molecule)
- CD40 (CD40 molecule)
- CYLD (CYLD lysine 63 deubiquitinase)
- EDAR (ectodysplasin A receptor)
- KCP (kielin cysteine rich BMP regulator)
- LAT (linker for activation of T cells)
- LBP (lipopolysaccharide binding protein)
- LTA (lymphotoxin alpha)
- LTB (lymphotoxin beta)
- LTBR (lymphotoxin beta receptor)
- MYD88 (MYD88 innate immune signal transduction adaptor)
- PARP1 (poly(ADP-ribose) polymerase 1)
- RALB (RAS like proto-oncogene B)
- SYK (spleen associated tyrosine kinase)
- TIRAP (TIR domain containing adaptor protein)
- TLR4 (toll like receptor 4)
- TNF (tumor necrosis factor)
- TRADD (TNFRSF1A associated via death domain)
- TRAF3 (TNF receptor associated factor 3)
- TRAF6 (TNF receptor associated factor 6)
- TRIM25 (tripartite motif containing 25)
- XIAP (X-linked inhibitor of apoptosis)

Study: PMC10454149
Link: https://pfocr.wikipathways.org/figures/PMC10454149__F2.html
